Ribosomal protein S6 kinase beta-1 (S6K1)
Therapeutic Target Database, clinical trial target

Gene: RPS6KB1
Synonyms: p70-S6K 1; p70 ribosomal S6 kinase alpha; p70 S6KA; p70 S6K-alpha; p70 S6 kinase alpha; Serine/threonine-protein kinase 14A; STK14A; S6K-beta-1; S6K; Ribosomal protein S6 kinase I; P70S6K1; P70-S6K; 70 kDa ribosomal protein S6 kinase 1
Class: Kinase
EC number: EC 2.7.11.1
Function: Regulates protein synthesis through phosphorylation of EIF4B, RPS6 and EEF2K, and contributes to cell survival by repressing the pro-apoptotic function of BAD. Under conditions of nutrient depletion, the inactive form associates with the EIF3 translation initiation complex. Upon mitogenic stimulation, phosphorylation by the mammalian target of rapamycin complex 1 (mTORC1) leads to dissociation from the EIF3 complex and activation. The active form then phosphorylates and activates several substrates in the pre-initiation complex, including the EIF2B complex and the cap-binding complex component EIF4B. Also controls translation initiation by phosphorylating a negative regulator of EIF4A, PDCD4, targeting it for ubiquitination and subsequent proteolysis. Promotes initiation of the pioneer round of protein synthesis by phosphorylating POLDIP3/SKAR. In response to IGF1, activates translation elongation by phosphorylating EEF2 kinase (EEF2K), which leads to its inhibition and thus activation of EEF2. Also plays a role in feedback regulation of mTORC2 by mTORC1 by phosphorylating RICTOR, resulting in the inhibition of mTORC2 and AKT1 signaling. Mediates cell survival by phosphorylating the pro-apoptotic protein BAD and suppressing its pro-apoptotic function. Phosphorylates mitochondrial URI1 leading to dissociation of a URI1-PPP1CC complex. The free mitochondrial PPP1CC can then dephosphorylate RPS6KB1 at Thr-412, which is proposed to be a negative feedback mechanism for the RPS6KB1 anti-apoptotic function. Mediates TNF-alpha-induced insulin resistance by phosphorylating IRS1 at multiple serine residues, resulting in accelerated degradation of IRS1. In cells lacking functional TSC1-2 complex, constitutively phosphorylates and inhibits GSK3B. May be involved in cytoskeletal rearrangement through binding to neurabin. Phosphorylates and activates the pyrimidine biosynthesis enzyme CAD, downstream of MTOR. Following activation by mTORC1, phosphorylates EPRS and thereby plays a key role in fatty acid uptake by adipocytes and also most probably in interferon-gamma-induced translation inhibition. Serine/threonine-protein kinase that acts downstream of mTOR signaling in response to growth factors and nutrients to promote cell proliferation, cell growth and cell cycle progression.

Drugs by highest clinical status
Phase 1: NNI‐362; M2698 (inhibitor)
Clinical trial: PF-4708671 (inhibitor)
Patented: PMID27410995-Compound-Figure3c (inhibitor); Pyrimido[4,5-d] pyrimidines and pyrido[4,3-d] pyrimidine derivative 1 (inhibitor)
Investigative: SB-415286 (inhibitor); SB-747651A (inhibitor); ACTB-1003 (inhibitor); PMID20005102C1 (inhibitor); KT-5720 (inhibitor); STAUROSPORINONE (inhibitor); Ro31-8220 (inhibitor); KN-62 (inhibitor); CI-1040 (inhibitor); 4,5,6,7-tetrabromo-1H-benzo[d][1,2,3]triazole (inhibitor); 4-[(3,5-diamino-1H-pyrazol-4-yl)diazenyl]phenol (inhibitor); RO-316233 (inhibitor)
